Organism: Mus musculus
Source: RegNetwork

Targets (490):
Ptp4a2, Evx1, Mllt3, C77370, Shroom2, Ltk, Ptpn12, Nf1, Pde7b, Homez, Nts, D16Ertd472e, Crct1, Hoxd8, Tlcd4, Lurap1l, Fgf7, Olig2, Ptpn22, Tshz3, Gnal, Epdr1, Pnrc1, Lrrc42, Dmp1,
Dach2, Asb11, Myom2, Lrriq4, Grin2b, Hectd2, Eea1, Mblac2, Ddr1, Akip1, Tbx5, Runx1t1, Cfap95, Ranbp2, Srrm4, Zfc3h1, Ugt1a7c, Mlf2, Psg29, Runx1, Dab2ip, Myb, Med11, Mboat1, Gcm2,
Sestd1, Fem1b, Pbrm1, Tbca, Emb, Eme1, Lepr, Zc3h7b, Mtf1, Svbp, Zbtb2, Clock, Grik1, Slc6a5, Srek1ip1, Tmem100, E2f7, Gng12, Npepps, Cdca7, Slc24a2, Fryl, Traf3, Rasa2, Lin9,
Vezt, Bdnf, Slc5a7, Nefm, Snrk, Actbl2, Usp18, Tshz1, Rab8b, Dicer1, Fndc3a, Sez6l, Tmem131, Ppp1r10, Scrt1, Arl4c, Sparcl1, Abhd13, Zfp148, Cib1, Nyap2, Cbfb, Pcsk2, Arid1a, Ces1a,
Pkd2, Fech, Tmem229a, Atrn, Adamts5, Plekhb2, Grcc10, Tmem47, Stk35, Tal1, Smim26, Ankfy1, Brd8, Rnf138, Kcnip4, Dlk1, Bcl11b, Spag9, Elac1, Nrbf2, Dnajb9, Asxl2, Fam168a, Ap3b1, Zfp189,
Nudt4, Fnbp1l, Hnrnpll, Mex3c, Cyb561d1, Lrp1, Zfp397, N4bp2, Sema3d, Kifap3, Pank1, Eif4a2, Mpc1, Dock7, Gpbp1l1, Skida1, Npat, Tnc, Rsf1, Tsc22d4, Hmgb1, Csrnp2, Tecrl, Senp8, Hapstr1,
Nfatc3, AI597468, Tmem135, Sos1, Fam209, Arid2, Gpr45, Rtn4rl1, Psmg1, Esrrg, Atp2b1, Cdkal1, Rbm41, Ogt, Csf1, Zeb2, Thnsl1, Arhgef12, Gpbp1, Mybl1, Colec12, Ppp2r5e, Stxbp6, Clcn3, Gabra2,
Zfp777, Zfhx4, Slc25a5, Ccnc, Trim8, Crisp3, Yap1, Celf2, Fam81a, Ttc23, Ccdc88a, Neurod1, Pcdhac2, Kcnh2, B930095G15Rik, Tbx3, Thsd7b, Steap2, Camta1, Adcyap1, Dmrta1, Cep97, Ids, Pros1, Cd44,
Rnf5, Itsn2, Fgfbp1, Hebp1, Adam9, Bach1, Pnn, Glcci1, Dclk3, Fbxo33, D430041D05Rik, Sec24a, Fgfr2, Kalrn, Wapl, Hacd1, Lamp2, Il13, Ergic2, Tmem71, Lztfl1, Akna, Dach1, Mex3b, Ide,
Flvcr1, Hdac4, Scn8a, Acsl6, Ca13, Hmgcr, Ttc14, Ppp6r3, Abcg5, Xrn2, Brip1, Elp4, Agps, B3galt1, Ndufaf3, Pkp4, Ube2v2, Lpp, Adgrl3, Rabgef1, Phf20l1, Cenpc1, Cacnb4, Rab27b, Mindy2,
Ptpn11, A330008L17Rik, Cul2, Upp2, Nfkbiz, Ank3, Galnt13, Pcdhac1, Taf5l, Uhmk1, Tmem237, Usp14, Pou4f1, Kras, Sema6d, Gabra5, Eya1, Dnm3, Nova1, Hmbox1, Spag6, Gria2, Rbms1, Trps1, Myo1b,
Rasip1, Aspa, Shh, Dbndd2, Chl1, Foxp2, Kif2a, Dcun1d3, Akap6, Tfg, Stk24, Sema7a, Ing3, AI593442, Rabgap1l, Mat2b, Chuk, Gria4, Aff1, Tceal5, Usp32, Pcdha9, Srpk2, Col11a1, Cdk13,
Nefl, Ints6l, Irx5, Tbc1d15, Usp3, Bcl2l2, Mad2l1bp, Bcar3, Tbx22, Sp7, Msi2, Fndc4, Abcb11, Prdm8, Steep1, Golgb1, Clip1, Mctp2, Atp1a2, 9230109A22Rik, AI118078, Il1a, Lmo4, Inpp5d, Pcdha12,
Kcnd2, Fut9, Dleu7, Ube2d3, Cldn12, Ing2, Ttc39b, Erbin, Slc39a12, Sap30, Vapa, Vwc2l, Flrt2, Tnfsf18, Zbtb26, Scn7a, Rgs14, Ppm1k, Nceh1, Rev3l, Gmppb, Rp2, Grm5, Trib2, Slc7a4,
Acan, Bcap29, Arhgef28, Nalf1, Mrpl51, Bltp3b, Tspan7, 4932414N04Rik, Slc30a1, Tmed2, Rsbn1, Gsk3b, Epha7, Slc49a4, Slc25a37, Cad, Washc4, Sdk1, Pcdha11, Vegfa, Tmem33, Atn1, Bzw1, Ppfia2, Tmem260,
Ypel2, Adgrb3, Mafb, Mrps33, Krcc1, Ptprz1, Fbxo7, Bmp2k, Atxn1l, Stc1, Neurog2, Ttn, Pcdh17, Myef2, Arf6, Rbm26, Relch, Ubn2, Gpx6, Washc3, Matr3, Ugt1a6a, Sis, Haus4, Csf2,
Hmgxb4, Fabp12, Eloa, Ctdspl2, Rnf152, Setbp1, Spi1, Mtch2, Srgap1, Ino80d, Stk39, Arl6, Cd247, Pcdha10, Lrrk2, Abca15, Dtna, Npas3, Dlg1, Ttc13, Azin1, Zc3h18, Mgat3, Tbx20, Tril,
Tspan2, Vti1b, Tmx3, Tceal9, Tbrg1, Gpam, Rfx3, Hoxb6, Cask, Lrrc3b, Srrm1, Tmx1, Skap2, Gad2, Taok1, Pcdh19, Itga8, Sema6a, Tmcc3, Tm9sf3, Scp2d1, Tceal1, Clec1a, Qki, Clasp1,
Ro60, Peli2, Axin1, Cdh20, Map3k7, Elavl4, Enox2, Rfx4, Tank, Cpne2, Mdh1, Sgip1, Chd1l, Fbxo48, Kat2b, Hapln1, Acoxl, Trhr, Miga1, Tsc22d2, Rinl, Clca2, Gli1, Cept1, Eya4,
Hspb8, Sp3, Ccser2, Slc4a4, Ubr3, Zbtb7b, Prrc2c, Neil3, Kifbp, Gdf10, Zfp583, Hs3st3b1, Fat3, Cadm1, Lin54

Regulator: mmu-miR-126-5p
